LAGE3 (Homo sapiens): relations recorded in MSigDB transcription factor motif sets

LAGE3 has its expression controlled by FOXA1; SP1.